abnormal formation of mitochondrial stress granules (mitoSGs)
Caenorhabditis elegans, WormBase phenotype annotations

Animals or cells exhibit abnormal formation of mitochondrial stress granules (mitoSGs) compared to controls. mitoSGs are ethidium bromide (EtBr)-staining granules within mitochondria.

Identifier: WBPhenotype:0002668
Parent terms: is a mitochondrial stress response variant

Genes whose perturbation gives this phenotype (1):
- lonp-1 (Lon protease homolog, mitochondrial): (allele) WBPaper00065799
